Organism: Homo sapiens
Source: DisGeNET, all sources
Class: Disease or Syndrome

Score 0.3 or more (9):
- TSHR (thyroid stimulating hormone receptor)
- PTPN22 (protein tyrosine phosphatase non-receptor type 22)
- FCRL3 (Fc receptor like 3)
- CTLA4 (cytotoxic T-lymphocyte associated protein 4)
- IFIH1 (interferon induced with helicase C domain 1)
- GC (GC vitamin D binding protein)
- RNASET2 (ribonuclease T2)
- B3GNT2 (UDP-GlcNAc:betaGal beta-1,3-N-acetylglucosaminyltransferase 2)
- ARID5B (AT-rich interaction domain 5B)

Score 0.1 to 0.3 (70):
HLA-A, IL2RA, TG, TNF, HLA-B, RAC2, TAP2, HCP5, BACH2, C1QTNF6, ABO, ITPR3, SLC12A3, VAV3, SLAMF6, FCRL1, CEP128, CACNA1S, CD40, CDSN, CLCNKB, CYP21A2, GABRA3, HLA-DPB1, HLA-DQA1,
HLA-DRB1, HLA-DRB9, HLA-J, IFNG, IL1B, IL1RN, IL4, IL6, IL10, IL17A, LPP, MOG, SLA, SLC5A5, TCF19, TPO, VDR, DDX39B, NELFE, RGS9, MMP20, SLC25A27, TSBP1, CEP43, AAMDC,
SNHG32, FOXP3, CCHCR1, DCHS2, MMEL1, POLR1HASP, PHLDB2, RBM45, HT, PRICKLE1, PSORS1C1, HCG22, LINC01193, HLA-DPA2, KCNJ18, GPRASP3P1, MIR3681HG, MUC22, ATP6V1G2-DDX39B, TSBP1-AS1

Score below 0.1, mostly text-mined (506):
IGF1, HLA-DQA2, ICAM1, IL1A, IL12B, IL13, CXCL10, ISG20, BCL2, CD34, HLA-DQB1, HLA-DRB3, IGF1R, TRBV20OR9-2, TGFB1, IL21, SCGB3A2, FAS, FASLG, DIO2, HLA-C, HLA-DOA, IL2, IL16, CD28,
CXCL8, INS, LTA, SLC26A4, PPARG, TAP1, TP53, VEGFA, IL22, GPR174, IL23R, ADRB2, CD19, CD40LG, CYP27B1, DNMT1, ESR1, ESR2, GAD1, GAD2, CXCR3, HSPA4, IL3, IL18, SH2D1A,
CXCL9, MTNR1A, NFKB1, PDCD1, CCL5, TNFRSF1B, DICER1, CD274, ICOS, TLR7, IL23A, ACTB, PARP1, CXCR5, CASP8, CD14, CD86, CCR6, DBP, EDNRA, FLNB, HIF1A, HLA-G, HSPA1A, HSPA1B,
HSPA2, IFNA1, IFNA2, IFNA13, CCN1, IL5, KCNJ2, KIR3DL1, MBL2, MT1A, MT1B, MT1E, MT1F, MT1G, MT1H, MT1JP, MT1M, MT1L, MT1X, MTHFR, PTPRC, RET, SELE, SELL, SPP1,
STAT3, TLR4, TRH, PAX8, CXCR4, TNFRSF25, SOCS3, PDLIM7, ITM2A, NAMPT, CXCR6, CD226, TNFSF13B, ECD, SIRT1, IL37, IL21R, ALG1, HAVCR2, IL17F, MAGI3, AITD1, MIR146A, MIR155, MIR346,
MT1IP, ABCF1, ABL1, ACACA, ADRA1A, ADRA2B, ADRB1, AKT1, ANXA3, AIRE, APEX1, APRT, KLK3, AQP4, ABCC6, AZGP1, BAK1, BAX, BID, BLK, BMPR2, BRS3, TSPO, C2, C4A,
C4B, CALR, CAMP, CASP9, CASR, CAT, CBLB, CD80, TNFRSF8, CD68, CDKN1B, CDKN2A, CETN1, CHRM3, CLTA, CCR5, CLDN7, CREBBP, CST3, CYBB, CYP1A1, CYP19A1, DCT, DIAPH2, DIO1,
DMD, DNASE1, DNMT3B, DNTT, DPYSL2, SLC26A3, ATN1, EDN1, ELANE, EMD, ETS1, F3, F8, F9, FBN2, FCER2, FCGR2A, FCGR2B, FCGR3A, FCGR3B, FKBP1A, FKBP4, FOXE1, FLNA, FLT1,
FMR1, MTOR, GAST, FUT2, GATA3, GCY, GDF1, GEM, GJA1, GLO1, GLUL, GNAO1, GNAS, GNL1, GPR42, GRB2, GSTM1, GTF2H4, GYPA, GYPB, GYPE, HDAC2, HDLBP, CFH, HLA-DQB2,
HLA-DRB4, HSPA5, HSPD1, IARS1, ICA1, ID1, IL4R, IL12A, IL15, INSL3, INSR, IRF1, IRF7, ITGAE, ITGAM, ITGB1, ITGB2, KIR3DL2, KLRC1, LAD1, LAIR1, LGALS9, LHCGR, LTB, LYZ,
MECP2, MEN1, MFAP1, MIF, MMP2, MMP9, MTNR1B, MYC, NCAM1, NDN, NDUFB2, NF2, NFKB2, NOS3, NOTCH4, OGG1, SERPINE1, PCNA, PCYT1A, PDZK1, ABCB1, PIK3CA, PIK3CB, PIK3CD, PIK3CG,
PLA2G1B, PLA2G2A, POLB, POMC, PPP5C, PPT1, PSMA6, PSMB8, PSMB9, TAS2R38, PTCH1, PTGDS, PTH, PTPN12, RNH1, RPL17, S100A1, S100A9, S100A12, S100B, ATXN2, SCD, CCL3L1, CCL4, CCL20,
CXCL11, SEL1L, ST6GAL1, ST3GAL1, PMEL, SLC22A4, SIGLEC1, SNCA, SNX2, SP1, TRIM21, SSB, SST, SSTR2, SSTR4, STAT4, STAT6, TBXT, TAC1, SERPINA7, TEAD1, TGM2, THRB, TIMP1, TIMP2,
NKX2-1, TLR1, TLR2, TLR5, TNFAIP3, TNNI3, TRAF6, TTR, TYRP1, UBE2L3, UCP1, UGDH, UGT2B17, KDM6A, VCAM1, BEST1, WARS1, WFS1, XRCC1, XRCC2, BTG2, LST1, TFPI2, CCDC6, FGF23,
CDR3, FZD4, PLA2G6, DEGS1, USO1, MBTPS1, IL18RAP, IL18R1, CLDN1, FCGR2C, LPAR2, IL33R, CD83, SLIT2, PPIG, NRXN3, ADIPOQ, CCL4L2, CLOCK, TRAF4, SETD1A, BMS1, SPATA2, JAKMIP2, MAGI2,
SH2B3, EBI3, ATP6AP2, TSHZ1, EFS, TLR6, WARS2, NXF1, CXCL13, SLCO1B1, SH2B2, PPP1R13L, SDS, KLK11, PTPN21, CD160, PSIP1, IKZF3, TAB2, TBC1D9, ICOSLG, SEC14L2, LPAR3, IL17RA, QPCT,
LMOD1, PRDX5, SS18L1, AGO1, FOXD3, AGO2, IL36A, IGHV3OR16-7, IGHV3-69-1, FLVCR1, DROSHA, TBX21, DUOX2, NOX3, SOST, GRD2, SDF4, HSPA14, TLR8, TNFRSF12A, GHRL, STK26, UBASH3A, SHC3, DUOX1,
TLR9, SIAE, DLL4, UGT1A1, BANK1, UACA, SLC30A10, CCDC88A, WDR11, ANGPTL8, BTNL2, ACKR3, AICDA, ZFAT, LGR6, IGAN1, PROK2, FCRL2, SUV39H2, POF1B, PDCD1LG2, PRR3, UNC93B1, TLR10, FCRL5,
FCRL4, TEKT1, PROK1, FCRLA, TSLP, LACRT, SFXN1, MRGPRX3, MRGPRX4, CYP2R1, EARS2, JSRP1, SLCO6A1, GPR151, DOCK11, OR2AG1, PRSS3P2, HFM1, OXER1, SLC30A8, NUDT10, GPRC6A, IL27, FNDC5, NCR3,
MRGPRX1, GSTK1, SUMO4, CCL4L1, IYD, LOC390714, MIRLET7B, MIRLET7E, MIR106A, MIR125A, MIR142, MIR144, MIR210, MIR221, MIR223, MIR23A, MIR301A, VN1R17P, GPR166P, WG, INS-IGF2, CCR2, MIR762, LINC01672, RPL17-C18orf32,
MIR4443, LOC102723407, LOC102724971, CERNA3, LOC105379528, H3P42

Disease: Graves Disease
UMLS: C0018213
